# myosin binding (GO:0017022)

Organism: Homo sapiens
Source: miEAA, GO Annotations indirect mature

microRNAs (409):
hsa-miR-128-2-5p hsa-miR-107 hsa-miR-7107-3p hsa-miR-4747-5p hsa-miR-4675 hsa-miR-3942-5p hsa-miR-93-5p hsa-miR-6774-3p hsa-miR-142-5p hsa-miR-133a-5p hsa-miR-200b-5p hsa-miR-30c-5p hsa-miR-4471 hsa-miR-139-5p hsa-miR-5011-5p hsa-miR-2278 hsa-let-7f-5p hsa-miR-4640-3p hsa-miR-3175 hsa-miR-24-3p hsa-miR-4520-2-3p hsa-miR-6799-5p hsa-miR-4636 hsa-miR-4793-5p hsa-miR-31-3p
hsa-miR-18a-3p hsa-miR-548c-3p hsa-miR-548ae-3p hsa-miR-6871-5p hsa-miR-4446-3p hsa-miR-676-5p hsa-miR-6875-5p hsa-miR-4455 hsa-miR-4494 hsa-miR-567 hsa-miR-9-3p hsa-miR-7156-3p hsa-miR-6779-5p hsa-miR-27b-5p hsa-miR-6754-5p hsa-miR-1228-3p hsa-miR-4797-5p hsa-miR-3944-5p hsa-miR-329-3p hsa-miR-6763-5p hsa-miR-1976 hsa-miR-4706 hsa-miR-185-5p hsa-miR-759 hsa-miR-3690
hsa-miR-6800-3p hsa-miR-3936 hsa-miR-504-3p hsa-miR-4428 hsa-miR-92a-2-5p hsa-miR-130b-5p hsa-miR-574-5p hsa-miR-6086 hsa-miR-4640-5p hsa-miR-6781-5p hsa-miR-3144-3p hsa-miR-7-1-3p hsa-miR-3689c hsa-miR-5695 hsa-miR-30d-5p hsa-miR-6727-3p hsa-miR-378a-5p hsa-let-7i-3p hsa-miR-25-3p hsa-miR-146b-5p hsa-miR-4456 hsa-miR-7113-5p hsa-miR-5590-3p hsa-miR-6818-5p hsa-miR-124-3p
hsa-miR-6867-5p hsa-miR-6851-5p hsa-miR-32-5p hsa-miR-2054 hsa-miR-424-5p hsa-miR-4749-5p hsa-miR-483-3p hsa-miR-8084 hsa-miR-193b-3p hsa-miR-548ah-3p hsa-miR-7853-5p hsa-miR-490-3p hsa-miR-377-5p hsa-miR-511-3p hsa-miR-92a-3p hsa-miR-1273h-5p hsa-miR-2467-3p hsa-miR-150-5p hsa-miR-495-3p hsa-miR-362-3p hsa-miR-548z hsa-miR-744-5p hsa-miR-6831-5p hsa-miR-4721 hsa-miR-3188
hsa-miR-4424 hsa-miR-122-5p hsa-miR-101-3p hsa-miR-520g-3p hsa-miR-4667-3p hsa-miR-877-3p hsa-miR-654-5p hsa-miR-503-5p hsa-miR-6769b-3p hsa-miR-324-3p hsa-miR-6762-5p hsa-miR-6838-3p hsa-miR-3150b-3p hsa-miR-3187-3p hsa-miR-4458 hsa-miR-200c-3p hsa-miR-20b-5p hsa-miR-541-3p hsa-miR-340-5p hsa-miR-1263 hsa-miR-103a-3p hsa-miR-6077 hsa-miR-20a-5p hsa-miR-548g-3p hsa-miR-7703
hsa-miR-26b-5p hsa-miR-4725-5p hsa-miR-3150a-3p hsa-miR-6873-5p hsa-miR-4470 hsa-miR-8485 hsa-miR-186-3p hsa-miR-4684-3p hsa-miR-548ac hsa-let-7e-5p hsa-miR-19b-3p hsa-miR-4723-3p hsa-miR-298 hsa-miR-640 hsa-miR-149-5p hsa-miR-374b-3p hsa-miR-30e-5p hsa-miR-497-5p hsa-miR-764 hsa-miR-4441 hsa-miR-6133 hsa-miR-17-5p hsa-miR-508-5p hsa-miR-607 hsa-miR-5189-5p
hsa-miR-4438 hsa-miR-6509-5p hsa-miR-577 hsa-miR-4529-5p hsa-miR-424-3p hsa-miR-5010-3p hsa-miR-378g hsa-miR-29b-1-5p hsa-miR-939-5p hsa-miR-3689a-3p hsa-miR-4687-3p hsa-miR-6768-3p hsa-miR-6499-3p hsa-miR-4768-5p hsa-miR-4722-3p hsa-miR-569 hsa-miR-6516-3p hsa-miR-3163 hsa-miR-6760-5p hsa-miR-8059 hsa-miR-19b-1-5p hsa-miR-5579-5p hsa-miR-6503-5p hsa-miR-4722-5p hsa-miR-4771
hsa-miR-1206 hsa-miR-548aq-3p hsa-miR-4306 hsa-miR-30a-5p hsa-miR-4638-3p hsa-miR-4469 hsa-miR-548d-3p hsa-miR-4741 hsa-miR-6753-5p hsa-miR-98-5p hsa-miR-149-3p hsa-miR-215-5p hsa-miR-6833-3p hsa-miR-6508-3p hsa-miR-491-5p hsa-miR-10a-5p hsa-miR-548aj-3p hsa-miR-5087 hsa-miR-7-5p hsa-miR-3685 hsa-miR-6809-3p hsa-miR-548bb-3p hsa-miR-4533 hsa-miR-4519 hsa-miR-876-3p
hsa-miR-410-3p hsa-miR-218-5p hsa-miR-922 hsa-miR-3667-3p hsa-miR-27b-3p hsa-miR-1252-3p hsa-miR-6847-5p hsa-miR-95-5p hsa-miR-519d-3p hsa-miR-6778-5p hsa-miR-4524b-5p hsa-miR-658 hsa-miR-6756-3p hsa-miR-7106-5p hsa-miR-4527 hsa-miR-10b-5p hsa-miR-194-5p hsa-miR-221-3p hsa-miR-4784 hsa-miR-320c hsa-miR-370-3p hsa-miR-3692-3p hsa-miR-186-5p hsa-miR-3663-5p hsa-miR-6079
hsa-miR-369-3p hsa-miR-6753-3p hsa-miR-548am-3p hsa-miR-155-5p hsa-miR-1298-3p hsa-miR-297 hsa-miR-875-5p hsa-miR-92b-3p hsa-miR-2052 hsa-miR-3145-5p hsa-miR-202-3p hsa-miR-5692c hsa-miR-8085 hsa-miR-4707-5p hsa-let-7f-1-3p hsa-miR-1285-3p hsa-miR-9500 hsa-miR-421 hsa-miR-106b-5p hsa-miR-2113 hsa-miR-19a-3p hsa-miR-6790-3p hsa-miR-520h hsa-miR-30b-3p hsa-miR-4793-3p
hsa-miR-195-5p hsa-miR-8068 hsa-miR-5196-5p hsa-miR-15b-5p hsa-miR-6845-5p hsa-miR-31-5p hsa-miR-1-3p hsa-miR-3934-5p hsa-miR-3126-5p hsa-miR-6835-3p hsa-miR-19b-2-5p hsa-miR-192-5p hsa-miR-140-5p hsa-miR-3927-3p hsa-miR-181a-5p hsa-miR-6720-5p hsa-miR-1277-5p hsa-miR-374a-5p hsa-miR-615-3p hsa-miR-2861 hsa-miR-6785-5p hsa-miR-4703-5p hsa-miR-6893-3p hsa-miR-21-5p hsa-miR-6127
hsa-miR-3646 hsa-miR-3689b-3p hsa-miR-19a-5p hsa-miR-125a-3p hsa-miR-3678-3p hsa-miR-3183 hsa-miR-1236-3p hsa-let-7b-5p hsa-miR-1470 hsa-miR-105-5p hsa-miR-4789-5p hsa-miR-5196-3p hsa-miR-4463 hsa-miR-548h-3p hsa-miR-30b-5p hsa-miR-3144-5p hsa-let-7c-5p hsa-miR-6838-5p hsa-miR-367-3p hsa-miR-3613-3p hsa-miR-6834-5p hsa-miR-6881-5p hsa-miR-6515-3p hsa-miR-6780a-5p hsa-miR-612
hsa-miR-6505-5p hsa-miR-6860 hsa-miR-646 hsa-let-7g-5p hsa-miR-4500 hsa-miR-4728-5p hsa-miR-4726-5p hsa-miR-3662 hsa-miR-200b-3p hsa-miR-6733-3p hsa-miR-6778-3p hsa-let-7g-3p hsa-miR-9-5p hsa-miR-6129 hsa-miR-3689d hsa-miR-561-3p hsa-miR-4270 hsa-miR-3187-5p hsa-miR-223-5p hsa-miR-877-5p hsa-miR-335-5p hsa-miR-1272 hsa-miR-363-3p hsa-miR-7-2-3p hsa-miR-4739
hsa-miR-548x-3p hsa-miR-548j-3p hsa-miR-765 hsa-miR-6849-3p hsa-miR-3127-3p hsa-let-7i-5p hsa-miR-6877-5p hsa-miR-6130 hsa-miR-4779 hsa-miR-5586-3p hsa-miR-580-5p hsa-miR-6816-3p hsa-miR-6883-5p hsa-miR-7110-3p hsa-miR-375-3p hsa-miR-660-3p hsa-miR-299-5p hsa-let-7d-5p hsa-miR-6512-3p hsa-miR-1292-5p hsa-miR-4698 hsa-miR-3973 hsa-miR-99b-3p hsa-miR-5583-3p hsa-miR-5692b
hsa-miR-711 hsa-miR-6741-5p hsa-miR-16-5p hsa-miR-7159-5p hsa-miR-4756-5p hsa-miR-374b-5p hsa-miR-146a-5p hsa-miR-4753-3p hsa-miR-190a-3p hsa-miR-6769b-5p hsa-miR-5197-3p hsa-miR-7153-3p hsa-miR-4646-5p hsa-miR-592 hsa-miR-513a-5p hsa-miR-4524a-5p hsa-let-7c-3p hsa-miR-204-3p hsa-miR-4517 hsa-miR-483-5p hsa-miR-5688 hsa-miR-504-5p hsa-miR-4510 hsa-miR-1249-5p hsa-miR-6769a-5p
hsa-miR-1343-5p hsa-miR-4486 hsa-miR-4495 hsa-miR-505-3p hsa-miR-27a-3p hsa-miR-147a hsa-miR-4753-5p hsa-miR-155-3p hsa-miR-1321 hsa-miR-6134 hsa-miR-1233-5p hsa-let-7a-5p hsa-miR-128-1-5p hsa-miR-6731-5p hsa-miR-1304-3p hsa-miR-4520-3p hsa-miR-6797-5p hsa-miR-4422 hsa-miR-3116 hsa-miR-4446-5p hsa-miR-4432 hsa-miR-4506 hsa-miR-6825-5p hsa-miR-34a-5p hsa-miR-331-5p
hsa-miR-15a-5p hsa-miR-1227-5p hsa-miR-133b hsa-miR-6821-3p hsa-miR-597-5p hsa-miR-3202 hsa-miR-4644 hsa-miR-187-3p hsa-miR-3119
